RNA processing
Candida parapsilosis CDC317, Gene Ontology annotations

Any process involved in the conversion of one or more primary RNA transcripts into one or more mature RNA molecules.

Identifier: GO:0006396
Parent terms: is a primary metabolic process; part of gene expression; part of RNA biosynthetic process
Child terms with annotated genes: mitochondrial RNA processing (2); RNA 5'-end processing (6); rRNA processing (28); mRNA processing (38); tRNA processing (37); RNA splicing (33); RNA 3'-end processing (9)
Aspect: biological process
Evidence codes: IEA electronic annotation

Genes annotated directly: acts upstream of or within, IEA (37):
- CPAR2_102200 (uncharacterized protein)
- CPAR2_102650 (uncharacterized protein)
- CPAR2_105100 (exosome non-catalytic core subunit)
- CPAR2_200260 (mRNA splicing protein)
- CPAR2_201820 (mitochondrial 54S ribosomal protein mL57)
- CPAR2_202170 (rRNA (cytosine-C5-)-methyltransferase)
- CPAR2_206060 (uncharacterized protein)
- CPAR2_206380 (uncharacterized protein)
- CPAR2_209610 (uncharacterized protein)
- CPAR2_210520 (snoRNA-binding rRNA-processing protein)
- CPAR2_212050 (cleavage polyadenylation factor subunit)
- CPAR2_212590 (pseudouridine synthase)
- CPAR2_300150 (tRNA-specific adenosine deaminase)
- CPAR2_400010 (tRNA adenylyltransferase)
- CPAR2_403810 (tRNA (guanosine(18)-2'-O)-methyltransferase)
- CPAR2_405200 (exosome non-catalytic core subunit)
- CPAR2_501120 (mRNA splicing protein)
- CPAR2_503310 (cleavage polyadenylation factor subunit)
- CPAR2_504010 (uncharacterized protein)
- CPAR2_700970 (uncharacterized protein)
- CPAR2_702830 (U6 snRNA complex subunit)
- CPAR2_704090 (uncharacterized protein)
- CPAR2_801910 (uncharacterized protein)
- CPAR2_805020 (uncharacterized protein)
- CPAR2_805690 (polynucleotide 5'-hydroxyl-kinase)
- DCR1 (ribonuclease III)
- LHP1 (Lhp1p)
- MRPL3 (mitochondrial 54S ribosomal protein mL44)
- PRP39 (Prp39p)
- PUS4 (pseudouridine synthase)
- RCL1 (rRNA-processing endoribonuclease)
- RPR2 (ribonuclease P protein subunit)
- RRP6 (exosome nuclease subunit)
- SLF1 (Slf1p)
- SMD3 (mRNA splicing protein)
- SNM1 (Snm1p)
- TRM2 (Trm2p)

Further genes annotated to more specific terms (98):
- LAS1 (rRNA-processing protein)
- PRP8 (U4/U6-U5 snRNP complex subunit)
- CGT1 (mRNA guanylyltransferase)
- CPAR2_802420 (ribonuclease P/MRP protein subunit)
- SSF1 (rRNA-binding ribosome biosynthesis protein)
- CPAR2_104350 (U2 snRNP complex subunit)
- CPAR2_601380 (putative tRNA 4-demethylwyosine synthase)
- CPAR2_402600 (ribonuclease P/MRP protein subunit)
- CPAR2_107470 (60S ribosomal protein uL30)
- RPF1 (rRNA-binding ribosome biosynthesis protein)
- CPAR2_403140 (Elongator subunit)
- CPAR2_211300 (mRNA splicing protein)
- CPAR2_201750 (uncharacterized protein)
- CPAR2_407650 (tRNA (guanine(9)-N(1))-methyltransferase)
- CPAR2_401890 (RNA-binding GTPase)
- ABP140 (Abp140p)
- SSU72 (RNA polymerase II subunit A C-terminal domain phosphatase)
- CPAR2_807780 (tRNA methyltransferase)
- DIM1 (putative dimethyladenosine transferase)
- CPAR2_201220 (cleavage polyadenylation factor subunit)
- UTP18 (Utp18p)
- CPAR2_212240 (uncharacterized protein)
- CPAR2_104480 (U4/U6-U5 snRNP complex subunit)
- DUS4 (tRNA dihydrouridine synthase)
- CPAR2_501980 (mRNA splicing protein)
- BUD21 (Bud21p)
- RPS28B (40S ribosomal protein eS28)
- CPAR2_104700 (uncharacterized protein)
- CPAR2_802480 (tRNA:m4X modification enzyme)
- PRP3 (U4/U6-U5 snRNP complex subunit)
- CPAR2_213010 (uncharacterized protein)
- SEN15 (Sen15p)
- CPAR2_101450 (uncharacterized protein)
- CSI2 (Csi2p)
- CPAR2_401000 (uncharacterized protein)
- CPAR2_701360 (uncharacterized protein)
- CPAR2_807940 (E3 ubiquitin-protein ligase)
- CPAR2_601580 (uncharacterized protein)
- CPAR2_210280 (uncharacterized protein)
- UTP13 (Utp13p)
- PAN3 (Pan3p)
- CPAR2_303370 (Nrd1 complex RNA-binding subunit)
- ELP3 (Elongator subunit)
- CPAR2_103500 (RNA-binding protein)
- CPAR2_108080 (splicing factor SR family protein)
- CPAR2_207670 (uncharacterized protein)
- POP4 (RNase P/RNase MRP complex subunit)
- CPAR2_802160 (rRNA-processing protein)
- CPAR2_207820 (uncharacterized protein)
- ISY1 (Isy1p)
- CPAR2_201390 (uncharacterized protein)
- CPAR2_403050 (ubiquitin-like protein)
- UTP15 (snoRNA-binding rRNA-processing protein)
- RPF2 (rRNA-binding ribosome biosynthesis protein)
- CPAR2_201860 (Elongator subunit)
- SPB1 (27S pre-rRNA (guanosine2922-2'-O)-methyltransferase)
- CPAR2_301920 (Elongator subunit)
- DBR1 (RNA lariat debranching enzyme)
- SNP3 (Sm-like protein)
- CPAR2_212170 (ribosome biogenesis protein TSR3)
- RPC11 (DNA-directed RNA polymerase III core subunit)
- CPAR2_207510 (tRNA dimethylallyltransferase)
- CPAR2_502270 (tRNA splicing endonuclease subunit)
- CPAR2_203250 (rRNA-binding ribosome biosynthesis protein)
- SMD2 (mRNA splicing protein)
- CPAR2_601560 (uncharacterized protein)
- CPAR2_602800 (uncharacterized protein)
- TRM1 (tRNA (guanine26-N2)-dimethyltransferase)
- CPAR2_105570 (uncharacterized protein)
- ESS1 (peptidylprolyl isomerase)
- CPAR2_213580 (mRNA splicing protein)
- NCS2 (Ncs2p)
- RPP1 (RNA-binding RNA processing protein)
- CPAR2_303140 (U4/U6-U5 snRNP complex subunit)
- CPAR2_209130 (ubiquitin-related modifier)
- CPAR2_105030 (RNA methyltransferase)
- CPAR2_302430 (tRNA (guanine46-N7)-methyltransferase)
- CPAR2_503070 (tRNase Z)
- MPP10 (rRNA-processing protein)
- CPAR2_210910 (tRNA dihydrouridine synthase)
- CPAR2_806250 (tRNA dihydrouridine synthase)
- CPAR2_202100 (ribosome biosynthesis protein)
- SEN2 (tRNA splicing endonuclease subunit)
- MTO1 (tRNA modification protein)
- SUV3 (ATP-dependent RNA helicase)
- CPAR2_209560 (uncharacterized protein)
- RRP15 (Rrp15p)
- CPAR2_800870 (uncharacterized protein)
- SLU7 (mRNA splicing protein)
- PRP45 (mRNA splicing protein)
- SWD3 (Swd3p)
- CPAR2_103060 (uncharacterized protein)
- IRE1 (bifunctional endoribonuclease/protein kinase)
- CPAR2_209180 (cleavage polyadenylation factor subunit)
- SPL1 (Spl1p)
- CPAR2_504160 (mRNA splicing protein)
- CPAR2_700460 (tRNA-5-taurinomethyluridine 2-sulfurtransferase)
- PAP1 (polynucleotide adenylyltransferase)
